Gene set: Kyasanur Forest disease virus NS2B
Species: Homo sapiens
Database: Enrichr library Virus-Host PPI P-HIPSTer 2020
Set type: human proteins that interact, or are predicted to interact, with a virus or viral protein
Resource: http://phipster.org/

Genes (32):
- ITGA4 (integrin subunit alpha 4)
- PDE4D (phosphodiesterase 4D)
- EP300 (EP300 lysine acetyltransferase)
- EVL (Enah/Vasp-like)
- DIAPH1 (diaphanous related formin 1)
- DAAM1 (dishevelled associated activator of morphogenesis 1)
- VARS1 (valyl-tRNA synthetase 1)
- SRC (SRC proto-oncogene, non-receptor tyrosine kinase)
- ARHGEF4 (Rho guanine nucleotide exchange factor 4)
- FMNL1 (formin like 1)
- DIDO1 (death inducer-obliterator 1)
- RAD23B (RAD23 nucleotide excision repair protein B)
- MEX3C (mex-3 RNA binding family member C)
- UBD (ubiquitin like modifier D)
- GRB2 (growth factor receptor bound protein 2)
- YLPM1 (YLP motif containing 1)
- FN1 (fibronectin 1)
- ENAH (ENAH actin regulator)
- ATM (ATM serine/threonine kinase)
- DTX3 (deltex E3 ubiquitin ligase 3)
- FASLG (Fas ligand)
- BAG3 (BAG cochaperone 3)
- UBC (ubiquitin C)
- WASF1 (WASP family member 1)
- FBXO11 (F-box protein 11)
- PFAS (phosphoribosylformylglycinamidine synthase)
- RBM15 (RNA binding motif protein 15)
- SRPK2 (SRSF protein kinase 2)
- MSN (moesin)
- CD8A (CD8 subunit alpha)
- EZR (ezrin)
- ARHGEF11 (Rho guanine nucleotide exchange factor 11)
